hsa-miR-4508
Homo sapiens, Enrichr library TargetScan microRNA 2017

Set type: predicted targets of a microRNA
Resource: http://www.targetscan.org/

Genes (1106):
ABO, SERPINF2, HS6ST1, SMARCA4, ENTREP2, HAS3, NAPA, DUSP15, UNKL, FGF18, DMKN, CD101, TMEM132D, CC2D1A, NXPH3, TMEM94, EPPIN, TNS2, POU2AF1, MAP6, CORO7, SOX14, ROR2, GREM2, DDR2,
CDS2, JCAD, FARSB, DAPK2, SYNGR2, CNGB1, ARHGAP40, CHKB, USP20, ECEL1, ECE1, RTN4RL1, RTBDN, MOCS1, AGRN, TAFA5, TOR1AIP2, PPP1R13B, SLC7A2, FIBIN, ZNF862, ZNF335, UNC13A, COG5, SRRM4,
ZNF704, BICRAL, POLR2J, CAPN15, FANCA, SLC12A4, NXN, OAF, TADA2B, SCAF4, RELT, ATG4B, GPR68, SLC1A7, FRAT1, CIB2, GALNT16, FAIM2, SSH1, ABHD2, OGDH, PTPRJ, NCF1, LINC02897, MFGE8,
GLG1, SLC32A1, PBOV1, BTBD9, SYT7, AKT2, SH3BP5L, SBF1, CRACR2B, PRKRIP1, BAIAP3, EFHC1, RFLNB, FMNL1, TOR4A, SLC35F3, GOSR2, KDM6B, IFFO2, CTDSP1, PADI6, TSPAN18, DIPK1B, TMEM127, SCRT2,
GSG1L, RBPJL, CASZ1, NCS1, ACP3, C22orf23, NANOS2, MAP7D3, COL4A4, CD5, UBE2L3, CXCR2, ATP1A4, RGL2, EP400, CLIP2, CCDC71L, IL36RN, L3MBTL2, RAB3D, RASD2, DIPK2B, ELN, DDX49, CORO2B,
SNX21, OSBPL7, SMAD3, BRCC3, CAPNS1, POTEM, TNFRSF11A, MRS2, PIM2, CACNG3, CYB5R3, PDAP1, NAA80, GNL3L, ZNF555, ENTPD6, CA12, PCDHAC2, COX6B2, KRTAP10-9, COL20A1, TMEM184A, STC2, LIX1, TYRO3,
RRP7A, PTPN14, LRATD1, FOXA3, SPTBN4, VPS37B, KCP, SOX12, GNG7, FLCN, NANOS1, MMAB, CBARP, GAK, FBXW8, CPNE7, SLC8B1, TTC9, DTX1, SLC66A2, AQP12A, ZMIZ1, EHMT1, DIRAS1, CLSTN3,
WNT6, FCGRT, ZBTB47, CHRNA4, ARPIN-AP3S2, EFNA2, NDUFA11, PCDHA7, PCDHA2, SFTPB, KCNMA1, ASB6, CSNK2A1, CC2D1B, TRAPPC9, MYRF, GRIN2D, TBC1D24, AP3S2, VWA3A, MTARC1, SPATC1L, GAS2L1, CACNG4, KCTD10,
TREM1, WTIP, DDX19B, H1-10, MYH7B, SLC34A1, VTN, UBA7, ZBED1, MEN1, AK4, MROH1, XPNPEP1, PAFAH1B2, KCNQ4, DLL4, WDR37, BTBD2, MELTF, LRRC14, DDX19A, PRSS33, NCCRP1, GPC1, ATG13,
ATP6V0E2, CIMAP1D, HCFC1, MKNK2, USP7, NFASC, PCDHA9, DDC, STK33, ATAT1, CALY, ANKH, GPR156, FNDC1, HLA-DOA, PDXK, KCNG1, CAPN5, NKX2-2, ORAI2, AVPR2, XRCC3, NNAT, ARHGEF10, CYTH2,
B3GNT6, CCDC85B, PLK1, MFAP3L, CABLES2, KCNT1, SNN, ZFTA, PLA2G15, SH3GL1, CBL, ZNF746, ANKRD52, ANKS6, ST8SIA2, DVL1, PCDHA10, PCOLCE, ITGA4, LYPLA2, MED19, FBXL18, CT55, USF2, ESRRG,
ACTN4, GPRIN1, HOXB9, CDIPT, AUTS2, ZNF585B, ATP2B4, SDHAF1, TRARG1, SH3BP2, DES, ARHGAP32, SUSD2, ZSCAN2, DPYSL4, SOX11, FAM219A, PTBP1, ZSCAN22, UVRAG, NDEL1, NEDD4L, NRXN3, SDC3, OSR1,
MARCHF5, MUC21, EMD, RBPMS, FAM78A, PRDM16, C1QTNF8, DNM1L, DDR1, FGD1, MSC, SHB, CD6, HECTD3, VWA1, QSOX1, SLC7A1, RET, CLYBL, DIDO1, ACER1, LTBP2, ADAM19, DUSP3, PODXL2,
ARC, C17orf107, LRCH4, CST3, DDX23, SEMA3B, LTO1, SLC24A2, ILK, B3GNT7, LFNG, CLIP3, SFXN3, KREMEN1, ATRN, TNFRSF1B, RCOR2, INTS1, AP1M2, ITPKA, POU2F2, NR5A1, CCM2L, TMEM273, ATP2A2,
BACH2, CORO1A, SLC8A2, SCN4B, GMPPB, LEMD2, XKR7, PML, COA7, PODXL, MRPL49, FGF17, ZFAND2B, UQCC1, TLE3, FXN, ARRB2, CILP2, GNA12, UTP6, CIITA, CHST5, ZMYND19, UTS2B, SASH3,
KLLN, KRTAP10-2, ARRDC1-AS1, LYPD5, CARD11, PRMT8, TRIM59, BCAS3, LLGL1, GGT7, RGS6, IGF2BP2, RFX1, RFLNA, INTS15, HAND1, RAE1, POFUT1, UBE3B, SHC2, TMEM139, BRD9, TSGA13, FLNA, EPB41L5,
ADCY1, SPEF1, FLYWCH1, GIPC3, AMH, ADGRD1, POFUT2, ACAP3, KCNG4, MFRP, RAX, ZNF578, FOXK1, GPR153, PLCB2, PHB1, ADCY9, CES3, RNF216, CFAP410, TVP23C, NSD1, LPO, TGFB1I1, SLC29A4,
PFDN1, NATD1, LMX1B, KLF16, NACC2, PHF2, ABCC6, LHX5, BRD3, RPTOR, NPTX1, ABCF2, MUL1, CHFR, TMEM82, RRBP1, SNPH, PILRB, PRR18, HRH3, FOXC2, RNPEPL1, ZBED3, HADHA, GCKR,
FCRL1, DGKQ, ARHGDIA, EPAS1, SECTM1, SPON2, SOST, DAGLA, CHMP6, ESPN, BAHCC1, PCDHA3, AMOTL2, PLCD3, NCKAP5L, TMEM229B, NAV1, FAAP20, ARHGAP6, CEP164, NACC1, ATAD3A, PCDHAC1, AGAP9, MNX1,
SCAI, GIMAP6, R3HCC1, RXFP3, VIPR2, ADCK5, STX1B, ELP5, ELOA, MAPK1, ANKFY1, ZRANB2, NAV2, SLC37A2, PLXND1, BAHD1, MGAT5B, NRARP, TAOK2, SHISA7, SSTR5, ZC3H7B, ZNF865, UPF1, ZDHHC9,
EPHA2, CARD9, CACNA1A, MAP3K14, NHERF2, TNXB, CLEC2L, SCN5A, PODNL1, C2CD2L, RHBDL3, CLEC16A, CAPN1, GJA5, HAS1, GALNT9, MTSS2, HOXB13, ZNF25, ARSL, CACNA1H, CASKIN2, RGS16, RBFOX3, HSD17B1,
PPDPF, PANX2, IGFALS, FOXN3, TIMM44, YKT6, NPRL3, DLX1, FGF1, ANKRD13D, EPS8L3, INCENP, SHISA6, ABL1, IGF2, CATSPERZ, MPRIP, TACR1, VPS37D, LAD1, PCDHA1, SMG7, REXO1L1P, SLC27A1, TXNRD3,
MAPK8IP3, TAF9B, PCDHA13, IGFBP5, SGTA, EFHD1, PACS2, PCDHA6, SEC61A2, IRGC, CELF2, ADIPOR2, ZNF621, CACHD1, PNMA8B, LRP1, TIPE1, ULK1, KCNC3, TRAF3, ST3GAL1, SFTA2, CNTN2, CHST3, ALLC,
SULF1, ADAM11, LRP3, CNP, CDT1, KIAA0930, ATP2A3, ZCCHC4, HES7, CLSTN1, C1QTNF6, SYNRG, TP53I11, PITPNM2, AQP12B, ZNF341, PHC2, SEPTIN1, RORA, KCNJ11, CYP4F8, NSD2, WNT5A, ATXN1, CACNA1G,
VPS13D, PITPNM3, KRT14, RIN3, AP3D1, TRAF1, TSSK6, ANAPC7, IGLL1, MAPKBP1, ZFR2, TIMM22, CLCN7, KLK15, FAM32A, VANGL2, KLHL25, TPCN1, RECQL5, PIPOX, PAX2, AADACL4, ARFRP1, MICAL3, PCDHA4,
ONECUT2, DNAJB12, LIPA, HABP2, TRAM2, COL6A2, PAFAH1B1, RASD1, AZU1, MMP25, SND1, NCOA3, CLDN5, NPTX2, RBM38, CBX2, LIMD2, ZSCAN18, CELSR1, ADAMTSL1, CCDC149, DDX51, LRSAM1, KCNJ4, SH3PXD2B,
DLGAP4, KNDC1, SEC14L2, ZG16, APLN, PTPN21, MCF2L, BCAT2, ASCL2, ASB16-AS1, TOM1L2, SAMD4A, CEND1, ZDHHC12, EPOP, ADAM22, AHCY, CASR, JPH2, LRPAP1, OGFOD3, STARD3, HMGXB3, SPINT2, OSBPL5,
DAG1, SP2, IGF1R, PDPK1, MYBPC3, HES6, PMM2, SLC36A1, FSTL3, PLEKHA8, KEAP1, SYT13, TLE5, AP5Z1, MUC20, NFIX, KMT5A, TCOF1, WFIKKN2, MGLL, MXD3, TDRP, IL2RB, FDXR, WASF2,
RALGAPA2, KCTD7, CNKSR3, PPAN-P2RY11, WNT4, RCC1L, SLITRK1, PRELP, SURF4, AQP2, AK1, KIF13B, QKI, MARVELD1, KATNIP, NEURL1B, CACNA1I, NCAM1, U2AF2, EYA3, JPH3, PI4K2A, PNMA5, PEX19, CXCR1,
P4HTM, HTRA3, NDE1, WSCD1, SLC35F6, PLIN4, RASGEF1C, PRXL2B, C15orf32, RAB1B, CASP6, SEMA4C, ELAVL3, LRRC10, ABHD17A, SH3PXD2A, LHFPL3, BLOC1S3, FOXN4, ITSN1, HEMK1, ELOF1, MIDN, MAVS, GSTM2,
CTNS, ATP8B2, PLEKHG4B, CACNG8, STRN4, IL15RA, POLR3H, SIRT7, ZC3H4, CCDC124, POLE, MGRN1, SRM, CHRNA2, TMIE, ICOSLG, LZTS1, ARX, CCNF, TRIOBP, MX1, RAPGEF1, CAVIN1, RBSN, THAP3,
PHETA1, WASF3, PCID2, CLDN15, GPR132, MRO, SLC11A1, CSF1, LHPP, GPSM1, ZCCHC24, XPNPEP2, RHOF, IKBKG, CD59, MYO1D, ADAMTSL5, NKX2-3, ATF7, RALGPS1, EZR, PRKCA, TNRC18, SCRT1, FAM43B,
MVB12B, ZNF317, NDOR1, ARL2, SLC22A23, RNPEP, TSC1, LMNA, FBRS, POGK, CMBL, SNAI1, HS1BP3, MYO19, H6PD, FZR1, GSTM1, DCLK2, ILRUN, BPTF, VSTM4, MKLN1, HPN, ENDOV, TUBB4A,
SHANK2, BABAM2, CCND1, GREB1, GATD1, SRCIN1, ADD1, SLC39A3, MAFK, OPA3, TMEM143, PCDHA5, SALL3, CACNG2, REEP2, CACNG7, PPP1R9B, IRF5, SBK1, TMEM63B, P2RY11, PSTPIP1, SFT2D3, KREMEN2, DAB2IP,
KBTBD12, STUM, PRR12, FBLN5, NIPAL4, TBL1X, MRPL4, LASP1, ADARB2, AIPL1, RAB11B, MOB3A, CTIF, TSPAN10, TMEM92, AGAP2, RUBCN, PCDHA12, NUDT8, POLM, DPP9, VPS9D1, MAP3K9, KCTD2, POU3F1,
RAB11FIP4, ZFP41, TBX1, RTP5, NOS3, FBN3, FBLIM1, FBXL16, CCNP, ASPNAT, KCNJ1, CLN8, CPLX1, FRMD4A, MT2A, KMT5C, KCNK3, CABP7, BARHL1, EZH1, NCK2, BCORL1, TBX4, C14orf180, SIX5,
AHDC1, SLC9A3, SSBP4, CHST15, TOR2A, MACROH2A1, PLEC, PLEKHS1, CYTH3, LYPD2, SLC9A8, ARHGAP39, TRIL, ABHD12, HS6ST3, DNAJC16, DLX2, DCHS1, ADRA2A, HDDC3, ZNF737, ZBTB7A, RARA, GLI3, FAM131B,
SDK1, TMEM43, C22orf46P, DOT1L, DDX54, AP1B1, SHANK1, RHOC, MRPL28, PRKAR1B, CCDC33, RAP1GAP2, ADAMTS1, LGI3, INKA2, BCAN, PPARD, GDNF, CALML5, UNC119B, EFTUD2, CCDC69, PTGDR2, NKD1, YIF1B,
SEC16A, SYNDIG1, OSM, GRP, LDLRAD3, FGD6, LMTK1, MIEF1, CABLES1, MAML1, TYW1, DBNDD1, TMEM120B, RPS6KA2, EXTL3, TMEM63C, FAM153B, USP40, MORN1, SLC2A5, SEMA3D, CREB3L3, BCL11B, SPTB, VIPR1,
ABHD6, PTDSS2, ANAPC2, TOMM40, RBPMS2, LRRC10B, TLX1, GATAD2A, MAPK8IP1, RASGRF1, SEPTIN2, VGLL4, HCN2, SLC37A1, SLC7A5, OPN4, ST8SIA5, IL10RA, SLC35B2, MYO1H, FLRT1, METTL5, HDAC1, CRAT, ZFTRAF1,
FGF23, UAP1L1, PRRG2, KCNC1, ZNF710, PIP5K1C, NOL12, ZNF827, C8G, ADARB1, TCAIM, SLC39A8, DENND3, SKI, ATXN7L3B, KBTBD11, TSNARE1, HASPIN, HOMER2, C14orf119, PCDHA8, HNRNPUL1, MBD3, PRDM12, ZNF607,
MTHFSD, JRK, TEAD1, STK35, CYGB, NDUFA10, USP4, NUAK1, GALNT2, ZNF562, CRTC1, AKAP13, LONRF2, SLC12A5, REXO1, MAU2, FBXL8, OTP, LSM14B, ATF3, PYCR3, HADH, SACK1H, CRX, FAM178B,
CHRNA5, PHETA2, POLR2L, PELI2, GLDN, EXTL1, OLFML2A, HSPA12B, YIPF6, PADI2, SLC6A9, GARIN5B, CPNE5, PTPRN, KANK2, ZNF780A, SLC43A3, POMT2, KRT32, BOK, ZDHHC8, CD99, DDX31, KCNJ12, CDKN1C,
ZC3H18, MPPED2, EPHB2, ZNF707, MYO7B, FGFRL1, MBL2, SOCS3, ANXA11, CSMD2, NTN1, SPOCK2, OTUD6A, SFMBT2, SNRK, TYW1B, DMWD, STK11, ZBTB40, REG4, PCDHA11, EHD4, EBI3, SLC35F2, SUN2,
NTN5, RFX2, PLEKHN1, IL2RG, B4GALNT4, KCNAB3
